Organism: Homo sapiens
Source: TransmiR v3, ChIP-seq

Level 1: binding at a predicted promoter (10):
- hsa-let-7a-3
- hsa-let-7b
- hsa-mir-10a
- hsa-mir-124-3
- hsa-mir-196b
- hsa-mir-3619
- hsa-mir-3659
- hsa-mir-4763
- hsa-mir-615
- hsa-mir-6720

Level 2: binding at a promoter supported by high-throughput data (6):
- hsa-mir-1247
- hsa-mir-3131
- hsa-mir-4251
- hsa-mir-4254
- hsa-mir-4297
- hsa-mir-4323

Transcription factor: EPOP (elongin BC and polycomb repressive complex 2 associated protein)
